Organism: Homo sapiens
Source: Rat Genome Database disease ontology annotations
Evidence codes: IAGP association of genotype and phenotype

Genes annotated directly (1):
- MCAT (malonyl-CoA-acyl carrier protein transacylase): IAGP from ClinVar; IAGP from OMIM; IAGP from ClinVar PMID:25741868

Disease: Optic Atrophy 15
Optic atrophy caused by homozygous or compound heterozygous mutation in the MCAT gene on chromosome 22q13.
Identifier: DOID:9006410
Synonyms: MCAT-RELATED CONDITION; OPA15
Parent terms: is a Hereditary Optic Atrophies
